Organism: Mus musculus
Source: miEAA, GO Annotations indirect mature

microRNAs (109):
mmu-miR-669m-3p mmu-miR-466m-5p mmu-miR-7b-5p mmu-miR-10b-5p mmu-miR-706 mmu-miR-214-3p mmu-miR-466d-5p mmu-miR-377-3p mmu-miR-181b-5p mmu-miR-1906 mmu-miR-7a-1-3p mmu-miR-342-3p mmu-miR-19a-3p mmu-miR-15b-5p mmu-miR-149-5p mmu-miR-1958 mmu-miR-136-5p mmu-miR-3105-5p mmu-miR-466a-3p mmu-miR-425-5p mmu-miR-466h-5p mmu-miR-297b-3p mmu-miR-181a-5p mmu-miR-466i-5p mmu-miR-199a-3p
mmu-miR-764-5p mmu-miR-9-5p mmu-miR-3470a mmu-miR-15a-5p mmu-miR-362-5p mmu-miR-143-3p mmu-miR-3074-2-3p mmu-miR-1907 mmu-miR-381-3p mmu-miR-107-3p mmu-miR-199b-3p mmu-miR-761 mmu-miR-467g mmu-miR-17-5p mmu-miR-3066-5p mmu-miR-103-3p mmu-miR-504-5p mmu-miR-3087-3p mmu-miR-24-3p mmu-miR-758-3p mmu-miR-203-3p mmu-miR-181d-5p mmu-miR-466k mmu-miR-568 mmu-miR-466d-3p
mmu-miR-34a-5p mmu-miR-669m-5p mmu-miR-34b-5p mmu-miR-26a-5p mmu-miR-322-5p mmu-miR-10a-5p mmu-miR-539-5p mmu-miR-1933-3p mmu-miR-344d-3p mmu-miR-340-5p mmu-miR-1948-3p mmu-miR-590-3p mmu-miR-466a-5p mmu-miR-1955-5p mmu-miR-21a-3p mmu-miR-410-3p mmu-miR-19b-3p mmu-miR-466i-3p mmu-miR-362-3p mmu-miR-497a-5p mmu-miR-466e-3p mmu-miR-466e-5p mmu-miR-3064-5p mmu-miR-1955-3p mmu-miR-539-3p
mmu-miR-3572-3p mmu-miR-195a-5p mmu-miR-1187 mmu-miR-453 mmu-miR-466f-3p mmu-miR-181c-5p mmu-miR-541-5p mmu-miR-3090-3p mmu-miR-329-3p mmu-miR-292a-5p mmu-miR-3105-3p mmu-miR-223-3p mmu-miR-344e-3p mmu-miR-466n-5p mmu-miR-129-5p mmu-miR-297a-5p mmu-miR-124-3p mmu-miR-16-5p mmu-miR-339-5p mmu-miR-7a-2-3p mmu-miR-30e-5p mmu-miR-466p-5p mmu-miR-301b-3p mmu-miR-434-3p mmu-miR-3085-3p
mmu-miR-669f-3p mmu-miR-466j mmu-let-7b-5p mmu-miR-290a-5p mmu-miR-466l-5p mmu-miR-5101 mmu-miR-451a mmu-miR-466n-3p mmu-miR-466l-3p

microRNA set: kinesin binding (GO:0019894)
